Organism: Sus scrofa
Source: Gene Ontology annotations
Aspect: biological process
Evidence codes: IEA electronic annotation; ISS sequence or structural similarity

Genes annotated directly (2):
- PDE6C (phosphodiesterase 6C): involved in, IEA
- RHO (rhodopsin): involved in, ISS

GO term: transducin-mediated opsin signaling pathway
A G protein-coupled receptor signaling pathway that starts with an opsin molecule being activated by a photon. Opsins include rhodopsin and others visual receptors bind heterotrimeric transducin G proteins upon activation. Activated transducin alpha-subunit activates cGMP phosphodiesterase, which breaks down cGMP. The decrease in cGMP concentration leads to closure of cGMP-gated (CNG) channels, blockage of Na+ influx, and hyperpolarization of photoreceptor plasma membrane, leading to transmission of signal through synapses. The signal is terminated by phosphorylation of the C-terminal tail of rhodopsin by rhodopsin kinase to allow arrestin to bind and block G protein binding. Typical examples are rhabdomeric photoreceptors in the eyes of deuterostomes.
Identifier: GO:0141190
Synonyms: cGMP-mediated opsin signaling pathway; ciliary opsin-mediated signaling pathway; cyclic-GMP-mediated opsin signaling pathway; cyclic-nucleotide-mediated opsin signaling pathway; Gt-mediated opsin signaling pathway
Parent terms: is a G protein-coupled opsin signaling pathway
